Gene set: Human polyomavirus 10 large T Antigen
Species: Homo sapiens
Database: Enrichr library Virus-Host PPI P-HIPSTer 2020
Set type: human proteins that interact, or are predicted to interact, with a virus or viral protein
Resource: http://phipster.org/

Genes (47):
- APP (amyloid beta precursor protein)
- ATM (ATM serine/threonine kinase)
- BAG3 (BAG cochaperone 3)
- BRCA1 (BRCA1 DNA repair associated)
- CCND1 (cyclin D1)
- CDK2 (cyclin dependent kinase 2)
- CNDP2 (carnosine dipeptidase 2)
- CSNK2A1 (casein kinase 2 alpha 1)
- CTNNB1 (catenin beta 1)
- CUL3 (cullin 3)
- ELAVL1 (ELAV like RNA binding protein 1)
- EP300 (EP300 lysine acetyltransferase)
- ESR1 (estrogen receptor 1)
- FN1 (fibronectin 1)
- GRB2 (growth factor receptor bound protein 2)
- GSK3B (glycogen synthase kinase 3 beta)
- HSPA4 (heat shock protein family A (Hsp70) member 4)
- HSPA8 (heat shock protein family A (Hsp70) member 8)
- NPM1 (nucleophosmin 1)
- PFAS (phosphoribosylformylglycinamidine synthase)
- PPP2R1A (protein phosphatase 2 scaffold subunit Aalpha)
- PPP2R1B (protein phosphatase 2 scaffold subunit Abeta)
- RB1 (RB transcriptional corepressor 1)
- RBL1 (RB transcriptional corepressor like 1)
- RBL2 (RB transcriptional corepressor like 2)
- SFN (stratifin)
- SRC (SRC proto-oncogene, non-receptor tyrosine kinase)
- STAT1 (signal transducer and activator of transcription 1)
- STAT3 (signal transducer and activator of transcription 3)
- SUMO2 (small ubiquitin like modifier 2)
- TAP2 (transporter 2, ATP binding cassette subfamily B member)
- TK1 (thymidine kinase 1)
- TP53 (tumor protein p53)
- TP63 (tumor protein p63)
- TP73 (tumor protein p73)
- TRIB3 (tribbles pseudokinase 3)
- UBC (ubiquitin C)
- UBD (ubiquitin like modifier D)
- VARS1 (valyl-tRNA synthetase 1)
- VCAM1 (vascular cell adhesion molecule 1)
- VCP (valosin containing protein)
- YWHAB (tyrosine 3-monooxygenase/tryptophan 5-monooxygenase activation protein beta)
- YWHAE (tyrosine 3-monooxygenase/tryptophan 5-monooxygenase activation protein epsilon)
- YWHAG (tyrosine 3-monooxygenase/tryptophan 5-monooxygenase activation protein gamma)
- YWHAH (tyrosine 3-monooxygenase/tryptophan 5-monooxygenase activation protein eta)
- YWHAQ (tyrosine 3-monooxygenase/tryptophan 5-monooxygenase activation protein theta)
- YWHAZ (tyrosine 3-monooxygenase/tryptophan 5-monooxygenase activation protein zeta)
